Organism: Drosophila melanogaster
Source: FlyEnrichr library GO Biological Process 2018
Set type: genes annotated to a Gene Ontology biological process

Genes (59):
- Saf6 (SAGA factor-like TAF6)
- Ptth (Prothoracicotropic hormone)
- caup (caupolican)
- Tbp (TATA binding protein)
- Antp (Antennapedia)
- TfIIEbeta (Transcription factor IIEbeta)
- Taf1 (TBP-associated factor 1)
- CG3815 (uncharacterized protein)
- HGTX (HGTX)
- cad (caudal)
- Taf7 (TBP-associated factor 7)
- CG3919 (uncharacterized protein)
- Ras85D (Ras oncogene at 85D)
- l(3)mbt (lethal (3) malignant brain tumor)
- zld (zelda)
- Taf13 (TBP-associated factor 13)
- ATbp ((A+T)-stretch binding protein)
- mrn (marionette)
- Taf2 (TBP-associated factor 2)
- edl (ETS-domain lacking)
- Taf4 (TBP-associated factor 4)
- Ptx1 (Ptx1)
- Trf2 (TATA box binding protein-related factor 2)
- CycT (Cyclin T)
- Ada3 (transcriptional Adaptor 3)
- ind (intermediate neuroblasts defective)
- sage (salivary gland-expressed bHLH)
- CG9215 (uncharacterized protein)
- Noc2 (Nucleolar complex protein 2)
- tai (taiman)
- dmrt11E (doublesex-Mab related 11E)
- Uxt (Uxt prefoldin-like subunit)
- TfIIFalpha (Transcription factor IIFalpha)
- pros (prospero)
- hiw (highwire)
- ovo (ovo)
- Ssl1 (Suppressor of stem-loop mutation)
- CG42741 (uncharacterized protein)
- Ubx (Ultrabithorax)
- NC2beta (Negative Cofactor 2beta)
- CrebA (Cyclic-AMP response element binding protein A)
- Coop (Corepressor of Pangolin)
- CrebB (Cyclic-AMP response element binding protein B)
- Taf5 (TBP-associated factor 5)
- knk (knickkopf)
- Taf8 (TBP-associated factor 8)
- CG42830 (uncharacterized protein)
- hkb (huckebein)
- TfIIB (Transcription factor IIB)
- Su(z)2 (Suppressor of zeste 2)
- yki (yorkie)
- ebi (ebi)
- RasGAP1 (Ras GTPase activating protein 1)
- CG12071 (uncharacterized protein)
- CG1620 (uncharacterized protein)
- mu2 (mutator 2)
- nub (nubbin)
- rept (reptin)
- CG1529 (uncharacterized protein)

Gene list: kni
